# Human astrovirus 6 capsid protein

Organism: Homo sapiens
Source: Enrichr library Virus-Host PPI P-HIPSTer 2020
Set type: human proteins that interact, or are predicted to interact, with a virus or viral protein
Resource: http://phipster.org/

Genes (17):
YWHAE ESR1 TRIB3 CDK2 NPM1 BRCA1 YWHAG CSNK2A1 GRB2 STAT3 YWHAB STAT1 YWHAQ SRC ITGA4 YWHAZ APP
